Organism: Homo sapiens
Source: Enrichr library Rare Diseases GeneRIF Gene Lists
Set type: genes associated with a disease
Resource: https://www.ncbi.nlm.nih.gov/gene/about-generif

Genes (23):
- FBXW4 (F-box and WD repeat domain containing 4)
- EP300 (EP300 lysine acetyltransferase)
- IRF6 (interferon regulatory factor 6)
- HOXD13 (homeobox D13)
- MAP3K20 (mitogen-activated protein kinase kinase kinase 20)
- DLX5 (distal-less homeobox 5)
- CDH3 (cadherin 3)
- SUFU (SUFU negative regulator of hedgehog signaling)
- FGFR1 (fibroblast growth factor receptor 1)
- FGF8 (fibroblast growth factor 8)
- BHLHA9 (basic helix-loop-helix family member a9)
- CKAP4 (cytoskeleton associated protein 4)
- HOXD9 (homeobox D9)
- EVX2 (even-skipped homeobox 2)
- ABL1 (ABL proto-oncogene 1, non-receptor tyrosine kinase)
- SGCE (sarcoglycan epsilon)
- TP63 (tumor protein p63)
- WNT10B (Wnt family member 10B)
- DYNC1I1 (dynein cytoplasmic 1 intermediate chain 1)
- DLX6 (distal-less homeobox 6)
- BTRC (beta-transducin repeat containing E3 ubiquitin protein ligase)
- SHFM2 (split hand/foot malformation (ectrodactyly) type 2)
- SEM1 (SEM1 26S proteasome subunit)

Gene list: Split hand foot malformation
